# dilated cardiomyopathy 1W

Organism: Drosophila melanogaster
Source: Alliance of Genome Resources disease annotations
Evidence codes: IEA electronic annotation

A dilated cardiomyopathy that has material basis in mutation in the VCL gene on chromosome 10q22.2.

Associated genes (1):
- Vinc (Vinculin): implicated via orthology, IEA based on VCL (Hsa)

Identifier: DOID:0110446
Synonyms: CMD1W
Parent terms: is a monogenic disease; is a dilated cardiomyopathy
